# establishment of endoplasmic reticulum localization to postsynapse

Organism: Homo sapiens
Source: SynGO

Annotated genes (1):
- MYO5A (myosin VA): PMID 21151132 (intacttissue, cultneuron, confocal, 2photon, knockout, overexpression)

GO term: GO:0099089
